Organism: Mus musculus
Source: miEAA, GO Annotations indirect mature

microRNAs (27):
mmu-miR-19a-3p, mmu-miR-124-5p, mmu-miR-590-3p, mmu-miR-134-5p, mmu-miR-1930-5p, mmu-miR-138-5p, mmu-miR-34a-5p, mmu-miR-30e-5p, mmu-miR-1929-5p, mmu-miR-15a-5p, mmu-miR-9-5p, mmu-miR-34b-5p, mmu-miR-1958, mmu-miR-122-5p, mmu-miR-340-5p, mmu-miR-709, mmu-miR-21a-5p, mmu-miR-374b-5p, mmu-miR-183-5p, mmu-miR-34a-3p, mmu-miR-337-3p, mmu-miR-5098, mmu-miR-181a-5p, mmu-miR-26a-5p, mmu-miR-200c-3p,
mmu-miR-199a-5p, mmu-miR-29b-3p

microRNA set: retina morphogenesis in camera-type eye (GO:0060042)
